Structure: ABaraaaa
Species: Caenorhabditis elegans
Database: WormBase anatomy annotations
Description: embryonic cell
Identifier: WBbt:0006360
Parent terms: is a embryonic cell

Genes expressed here (7):
- egl-18 (Putative transcription factor egl-18): WBPaper00004833
- elt-6 (Transcription factor elt-6): WBPaper00004833
- hcp-3 (Histone H3-like centromeric protein hcp-3): uncertain, WBPaper00005281
- hlh-2 (Helix-loop-helix protein hlh-2): WBPaper00002826
- pes-1 (Forkhead box protein pes-1): WBPaper00040986; WBPaper00001926
- pha-4 (Defective pharyngeal development protein 4): WBPaper00040986; WBPaper00003134
- ref-1 (Regulator of fusion ref-1): WBPaper00027000

Genes expressed here: WBPaper00040986 (31):
- ZK185.1 (C2H2-type domain-containing protein;Coiled-coil domain-containing protein 52)
- glp-1 (glp-1/Notch intracellular domain)
- attf-2 (AT hook Transcription Factor family)
- lsy-27 (Zinc finger protein lsy-27)
- mep-1 (MOG interacting and ectopic P-granules protein 1)
- hmg-1.2 (High mobility group protein 1.2)
- T22C8.3 (C2H2-type domain-containing protein)
- F16B12.6 (DUF7747 domain-containing protein)
- gadr-1 (pseudo)
- hsp-3 (Heat shock 70 kDa protein C)
- moe-3 (CCCH-type zinc finger protein moe-3)
- sdz-38 (C2H2-type domain-containing protein)
- lin-13 (Zinc finger protein lin-13)
- nhr-2 (Nuclear hormone receptor family member nhr-2)
- tbx-37 (T-box protein 37)
- die-1 (C2H2-type domain-containing protein)
- B0310.2 (C2H2-type domain-containing protein;Putative zinc finger protein B0310.2)
- fkh-4 (Forkhead box protein fkh-4)
- cnd-1 (Neurogenic differentiation factor 1)
- tbx-38 (T-box protein 38)
- mml-1 (BHLH domain-containing protein;Protein WBSCR14 homolog)
- egl-27 (Egg-laying defective protein 27;GATA-type domain-containing protein)
- madf-10 (MADF domain-containing protein)
- swsn-7 (ARID domain-containing protein;SWI/SNF chromatin remodeling complex subunit swsn-7)
- dpl-1 (Transcription factor dpl-1)
- eor-1 (C2H2-type domain-containing protein;Zinc finger protein)
- ref-2 (Zinc finger transcription factor ref-2)
- aptf-4 (Transcription factor aptf-4)
- sma-9 (Transcription factor sma-9)
- nfyb-1 (Nuclear transcription factor Y subunit nfyb-1)
- pbrm-1 (Bromo domain-containing protein;HMG box domain-containing protein)
